Gene set: BNR1
Species: Saccharomyces cerevisiae
Database: YeastEnrichr library PPI Hubs BioGRID 2018
Set type: interaction partners of the named gene

Genes (54):
ACT1, ATG1, BBC1, BLI1, BMH1, BNI1, BNR1, BUD6, CAT8, CDC14, CDC25, CDC3, CEP3, CTF19, DHH1, DMA1, DMA2, DYN1, END3, ENT2, FUS1, GIN4, HHF1, HHF2, HHT1,
HHT2, HOF1, HSK3, HSP78, HSP82, HTB1, HTB2, ISW1, MPS3, MYO3, MYO5, NAB2, NIP100, NOP56, NUF2, PEX13, PFY1, PGD1, RHO4, RSM22, SEG2, SMY1, SNN1, SPC24, SPR3,
SRB7, SST2, ULS1, YLL017W
